Organism: Drosophila melanogaster
Source: FlyEnrichr library GO Molecular Function 2018
Set type: genes annotated to a Gene Ontology molecular function

Genes (27):
ktub, ninaC, Itpr, rush, Snx17, CG18659, Tusp, baz, pbl, Gprk1, lap, Ttd14, Oseg4, neur, melt, Klp98A, Esyt2, Hip1, Snx16, Akt, Asap, Snx1, Snx27, rdgBbeta, qvr,
vib, rdgB

Gene list: phosphatidylinositol binding (GO:0035091)
